Organism: Homo sapiens
Source: miEAA, GO Annotations indirect mature

microRNAs (6):
- hsa-miR-3692-3p
- hsa-miR-4719
- hsa-miR-6509-3p
- hsa-miR-302c-5p
- hsa-miR-4705
- hsa-miR-4436b-5p

microRNA set: negative regulation of motor neuron apoptotic process (GO:2000672)
